Gene set: MUCOEPIDERMOID CARCINOMA CELL
Species: Homo sapiens
Database: Enrichr library TISSUES Curated 2025
Set type: genes or proteins expressed in a tissue or cell type
Resource: https://tissues.jensenlab.org/Search

Genes (9):
FGFBP2, MS4A3, MYD88, FGFBP1, TRPT1, JUP, FZR1, LIMK1, EMC8
